microRNA set: FZR1
Species: Homo sapiens
Database: miEAA, NPInter mature

microRNAs (13):
- hsa-miR-140-3p
- hsa-miR-187-3p
- hsa-miR-217-5p
- hsa-miR-224-3p
- hsa-miR-25-3p
- hsa-miR-363-5p
- hsa-miR-367-3p
- hsa-miR-379-3p
- hsa-miR-425-3p
- hsa-miR-7-1-3p
- hsa-miR-744-3p
- hsa-miR-92a-1-5p
- hsa-miR-92b-3p
